Disease: developmental and epileptic encephalopathy 36
Species: Caenorhabditis elegans
Database: Alliance of Genome Resources disease annotations
Description: A developmental and epileptic encephalopathy characterized by X-linked dominant inheritance of infantile onset of seizures, delayed psychomotor development and in some patients dysmorphic features that has material basis in heterozygous mutation in the ALG13 gene on chromosome Xq23.
Identifier: DOID:0080470
Synonyms: ALG13-RELATED CONDITION; DEE36; early infantile epileptic encephalopathy 36; EIEE36
Parent terms: is a congenital disorder of glycosylation type I; is a early infantile epileptic encephalopathy; is a X-linked dominant disease; is a developmental and epileptic encephalopathy
Evidence codes: IEA electronic annotation

Associated genes (1):
- algn-13 (UDP-N-acetylglucosamine transferase subunit ALG13): implicated via orthology, IEA based on ALG13 (Hsa)
